GO term: transsulfuration
Species: Rattus norvegicus
Database: Gene Ontology annotations
Description: The interconversion of homocysteine and cysteine via cystathionine. In contrast with enteric bacteria and mammals, Saccharomyces cerevisiae has two transsulfuration pathways employing two separate sets of enzymes.
Identifier: GO:0019346
Synonyms: transsulphuration
Parent terms: is a homocysteine metabolic process; is a proteinogenic amino acid metabolic process
Aspect: biological process
Evidence codes: IBA biological aspect of ancestor; IDA direct assay; IEA electronic annotation; ISO sequence orthology; TAS traceable author statement

Genes annotated directly (5):
- Cth (cystathionine gamma-lyase): involved in, TAS PMID:15347670; IEA; IBA; ISO
- Mthfd1-ps1 (methylenetetrahydrofolate dehydrogenase, cyclohydrolase and formyltetrahydrofolate synthetase 1, pseudogene 1): involved in, ISO
- Cbs (cystathionine beta synthase): involved in, IDA PMID:16636197
- Mpst (mercaptopyruvate sulfurtransferase): involved in, IDA PMID:17130129
- Mthfd1 (methylenetetrahydrofolate dehydrogenase, cyclohydrolase and formyltetrahydrofolate synthetase 1): involved in, ISO
